F13A1
Homo sapiens, Harmonizome dataset Pathway Commons Protein-Protein Interactions

coagulation factor XIII, A1 polypeptide. This gene encodes the coagulation factor XIII A subunit. Coagulation factor XIII is the last zymogen to become activated in the blood coagulation cascade. Plasma factor XIII is a heterotetramer composed of 2 A subunits and 2 B subunits. The A subunits have catalytic function, and the B subunits do not have enzymatic activity and may serve as plasma carrier molecules. Platelet factor XIII is comprised only of 2 A subunits, which are identical to those of plasma origin. Upon cleavage of the activation peptide by thrombin and in the presence of calcium ion, the plasma factor XIII dissociates its B subunits and yields the same active enzyme, factor XIIIa, as platelet factor XIII. This enzyme acts as a transglutaminase to catalyze the formation of gamma-glutamyl-epsilon-lysine crosslinking between fibrin molecules, thus stabilizing the fibrin clot. It also crosslinks alpha-2-plasmin inhibitor, or fibronectin, to the alpha chains of fibrin. Factor XIII deficiency is classified into two categories: type I deficiency, characterized by the lack of both the A and B subunits; and type II deficiency, characterized by the lack of the A subunit alone. These defects can result in a lifelong bleeding tendency, defective wound healing, and habitual abortion. [provided by RefSeq, Jul 2008] (NCBI Entrez Gene Database, 2162)

Link: http://www.ncbi.nlm.nih.gov/gene/2162
Set type: interacting protein
Association: protein-protein associations from low-throughput or high-throughput protein-protein interaction data
Measurement: association by data aggregation

Genes (42):
SLC24A2, CAVIN2, THBS1, SLC24A5, SERPINC1, ANXA7, SLC24A4, PTK2, F13B, FGG, CACNA2D2, GNAI2, CACNB3, SLC8A2, SERPIND1, UFD1, PROC, SLC24A3, CACNA1D, SLC24A1, SERPINE2, RDX, FN1, FGB, SERPINF2,
SH3GL2, CACNB2, PLEK, TK1, F2, CACNA1C, SLC8A3, SERPINA5, SLC8A1, HSD17B4, HSPB1, MSN, GNAI1, NUDT21, PF4, CDKN1A, FGA
